microRNA set: mir-3154
Organism: Mus musculus
Source: miEAA, miRBase Family precursor

microRNAs (1):
- mmu-mir-3154
